# HP_SHORT_PHALANX_OF_HALLUX

Organism: Homo sapiens
Source: MSigDB 2026.2.Hs, Human Phenotype Ontology

Short phalanx of hallux. Underdevelopment (hypoplasia) of a phalanx of big toe. [https://orcid.org/0000-0002-0736-9199]

Members (5):
- ERF (ETS2 repressor factor)
- FIG4 (FIG4 phosphoinositide 5-phosphatase)
- HOXA13 (homeobox A13)
- VAC14 (VAC14 component of PIKFYVE complex)
- IHH (Indian hedgehog signaling molecule)

Exact source: HP:0010111
